Relations of Homo sapiens RPS14 in curated interaction databases, through Pathway Commons

RPS14 interacts with AAR2 (BioGRID) [PMID 28515276]; ACE2 (BioGRID) [PMID 36057605]; ACO2 (BioGRID) [PMID 27684187]; ACOT7 (BioGRID) [PMID 35008187]; ACTN1 (BioGRID) [PMID 35831314]; ADAR (BioGRID) [PMID 32433965]; AGR2 (BioGRID) [PMID 30575818]; AHSA1 (BioGRID) [PMID 26693507]; AK3 (BioGRID) [PMID 26344197]; AK6 (IntAct/HPRD) [PMID 16189514, 25416956, 28514442]; ANAPC5 (BioGRID) [PMID 35952650]; ANLN (BioGRID) [PMID 31586073]; ANXA1 (IntAct) [PMID 23754495]; APOE (BioGRID) [PMID 27684187]; APP (BioGRID) [PMID 21832049]; ARAF (BioGRID) [PMID 29777862]; ARIH2 (BioGRID) [PMID 31253590]; ATF1 (BioGRID) [PMID 25192599]; ATG13 (BioGRID) [PMID 35271311]; ATXN3 (BioGRID) [PMID 30455355]; AURKA (BioGRID) [PMID 23443559]; AURKAIP1 (IntAct/BioGRID) [PMID 29568061]; AURKB (BioGRID) [PMID 31586073]; BAG1 (BioGRID) [PMID 34428256]; BAP1 (BioGRID) [PMID 35446349].
RPS14 interacts with BIRC3 (BioGRID) [PMID 30948266]; BMI1 (IntAct) [PMID 34316702]; BMS1 (IntAct/BioGRID) [PMID 28514442, 33961781]; BRCA1 (BioGRID) [PMID 26831064]; BRD4 (BioGRID) [PMID 31239290]; BTF3 (BioGRID) [PMID 33644029]; BUD13 (IntAct/BioGRID) [PMID 28514442]; BYSL (BioGRID) [PMID 35271311]; C1QBP (BioGRID) [PMID 32877691]; CALM1 (BioGRID) [PMID 15840729]; CALM2 (BioGRID) [PMID 15840729]; CALM3 (BioGRID) [PMID 15840729]; CAND1 (IntAct/BioGRID) [PMID 21145461]; CAPRIN1 (BioGRID) [PMID 35271311]; CAPZB (BioGRID) [PMID 35271311]; CBX1 (IntAct/BioGRID) [PMID 26496610]; CBX8 (IntAct/BioGRID) [PMID 26496610]; CCDC137 (IntAct/BioGRID) [PMID 28514442, 33961781]; CCDC59 (IntAct/BioGRID) [PMID 28514442]; CCDC8 (BioGRID) [PMID 24711643]; CCDC86 (BioGRID) [PMID 33961781]; CCNA2 (BioGRID) [PMID 35952650]; CCNB1 (BioGRID) [PMID 35952650]; CCNF (BioGRID) [PMID 33729478, 36114006]; CCNT1 (BioGRID) [PMID 27684187].
RPS14 interacts with CCZ1 (BioGRID) [PMID 28514442, 33961781]; CCZ1B (IntAct/BioGRID) [PMID 28514442, 33961781]; CD81 (BioGRID) [PMID 23463506]; CDC16 (BioGRID) [PMID 35952650]; CDC20 (BioGRID) [PMID 35952650]; CDC27 (BioGRID) [PMID 35952650]; CDC34 (BioGRID) [PMID 29564676]; CDK12 (IntAct/BioGRID) [PMID 28514442]; CDK2 (BioGRID) [PMID 21319273]; CDK5RAP2 (IntAct) [PMID 35709258]; CDK7 (BioGRID) [PMID 36042349]; CDKN1A (BioGRID) [PMID 35952650]; CEBPZ (IntAct/BioGRID) [PMID 28514442, 33961781]; CENPQ (IntAct/BioGRID) [PMID 26496610]; CENPV (IntAct/BioGRID) [PMID 28514442, 33961781]; CEP135 (IntAct) [PMID 35709258]; CEP250 (BioGRID) [PMID 23443559]; CEP57 (BioGRID) [PMID 23443559]; CEP63 (IntAct) [PMID 35709258]; CEP76 (BioGRID) [PMID 23443559]; CERK (IntAct/BioGRID) [PMID 30021884]; CFTR (IntAct) [PMID 29924966, 36012204]; CHD3 (BioGRID) [PMID 28977666]; CHD4 (BioGRID) [PMID 28977666]; CHMP4B (BioGRID) [PMID 31586073].
RPS14 interacts with CHMP4C (BioGRID) [PMID 31586073]; CIC (BioGRID) [PMID 29844126]; CIT (BioGRID) [PMID 31586073]; CLTA (BioGRID) [PMID 35271311]; COP1 (BioGRID) [PMID 37689310]; COPS5 (IntAct/BioGRID) [PMID 21145461]; COPS6 (IntAct/BioGRID) [PMID 21145461]; CRY1 (IntAct/BioGRID) [PMID 23133559, 25756610]; CRY2 (BioGRID) [PMID 25756610]; CSNK2A1 (BioGRID) [PMID 35271311]; CTBP1 (IntAct) [PMID 31041561]; CTCF (BioGRID) [PMID 30459231, 35271311]; CTNNB1 (BioGRID) [PMID 27684187]; CUEDC1 (BioGRID) [PMID 33961781]; CUL1 (IntAct/BioGRID) [PMID 21145461]; CUL2 (IntAct/BioGRID) [PMID 21145461]; CUL3 (IntAct/BioGRID) [PMID 21145461, 35563538]; CUL4A (IntAct/BioGRID) [PMID 21145461]; CUL4B (IntAct/BioGRID) [PMID 21145461]; CUL5 (IntAct/BioGRID) [PMID 21145461]; CUL7 (BioGRID) [PMID 24711643]; CYLD (BioGRID) [PMID 27591049]; DCAF10 (BioGRID) [PMID 37689310]; DCAF5 (IntAct/BioGRID) [PMID 28514442, 33961781]; DCPS (BioGRID) [PMID 29478914].
RPS14 interacts with DDRGK1 (BioGRID) [PMID 32807901]; DDX18 (IntAct/BioGRID) [PMID 28514442, 33961781]; DDX24 (IntAct/BioGRID) [PMID 28514442, 33961781]; DDX27 (BioGRID) [PMID 33961781]; DDX31 (IntAct/BioGRID) [PMID 28514442, 33961781]; DDX3X (BioGRID) [PMID 35831314]; DDX54 (IntAct/BioGRID) [PMID 28514442]; DDX6 (IntAct/BioGRID) [PMID 26184334, 35271311]; DHX30 (IntAct/BioGRID) [PMID 28514442]; DHX57 (IntAct/BioGRID) [PMID 28514442]; DHX9 (BioGRID) [PMID 22939629]; DISP3 (IntAct/BioGRID) [PMID 30021884]; DNAJC2 (BioGRID) [PMID 35271311]; DRG1 (BioGRID) [PMID 35271311]; DUX4 (IntAct/BioGRID) [PMID 26816005]; ECT2 (BioGRID) [PMID 31586073]; EED (BioGRID) [PMID 24457600]; EEF1A1 (BioGRID) [PMID 22939629, 26344197]; EFTUD2 (BioGRID) [PMID 28515276]; EIF1B (IntAct) [PMID 17353931]; EIF2S3 (BioGRID) [PMID 35271311]; EIF3B (BioGRID) [PMID 35271311]; EIF3E (IntAct/BioGRID) [PMID 26496610]; EIF4B (BioGRID) [PMID 29228324]; EIF5 (BioGRID) [PMID 35271311].
RPS14 interacts with EIF5A (BioGRID) [PMID 35831314]; ENO1 (IntAct) [PMID 26184334]; ESR1 (IntAct/BioGRID) [PMID 21182205, 25604459]; ESRRB (BioGRID) [PMID 24189400]; EZH2 (BioGRID) [PMID 36517590]; FANCD2 (BioGRID) [PMID 31180492]; FAU (IntAct) [PMID 25901680, 29143818]; FBL (IntAct/BioGRID) [PMID 22939629, 29568061]; FBP1 (BioGRID) [PMID 32041737]; FBXW7 (BioGRID) [PMID 33658012]; FGD5 (IntAct/BioGRID) [PMID 30021884]; FGF13 (BioGRID) [PMID 33961781]; FGFBP1 (BioGRID) [PMID 33961781]; FN1 (BioGRID) [PMID 19738201]; FOLR1 (BioGRID) [PMID 34185411]; FRMD8 (IntAct/BioGRID) [PMID 28514442, 33961781]; FUS (IntAct/BioGRID) [PMID 25192599, 27460707]; FZR1 (BioGRID) [PMID 33306668]; G3BP2 (BioGRID) [PMID 35271311]; GABARAP (IntAct) [PMID 20562859]; GABARAPL1 (IntAct) [PMID 20562859]; GCG (BioGRID) [PMID 30713523]; GGPS1 (BioGRID) [PMID 26344197]; GNB2 (BioGRID) [PMID 37689310]; GNL3 (BioGRID) [PMID 22939629].
RPS14 interacts with GRB2 (IntAct) [PMID 12577067]; GSPT1 (BioGRID) [PMID 35271311]; GTPBP4 (IntAct/BioGRID) [PMID 28514442]; H1-5 (BioGRID) [PMID 33961781]; H1-8 (BioGRID) [PMID 33961781]; H2AC1 (BioGRID) [PMID 22939629]; H2AC11 (BioGRID) [PMID 33961781]; H2AC13 (BioGRID) [PMID 33961781]; H2AC15 (BioGRID) [PMID 33961781]; H2AC16 (BioGRID) [PMID 33961781]; H2AC17 (BioGRID) [PMID 33961781]; H3C1 (BioGRID) [PMID 26527279]; H3C10 (BioGRID) [PMID 26527279]; H3C11 (BioGRID) [PMID 26527279]; H3C12 (BioGRID) [PMID 26527279]; H3C2 (BioGRID) [PMID 26527279]; H3C3 (BioGRID) [PMID 26527279]; H3C4 (BioGRID) [PMID 26527279]; H3C6 (BioGRID) [PMID 26527279]; H3C7 (BioGRID) [PMID 26527279]; H3C8 (BioGRID) [PMID 26527279]; H4C1 (BioGRID) [PMID 30804502]; H4C11 (BioGRID) [PMID 30804502]; H4C12 (BioGRID) [PMID 30804502]; H4C13 (BioGRID) [PMID 30804502].
RPS14 interacts with H4C14 (BioGRID) [PMID 30804502]; H4C15 (BioGRID) [PMID 30804502]; H4C16 (BioGRID) [PMID 30804502]; H4C2 (BioGRID) [PMID 30804502]; H4C3 (BioGRID) [PMID 30804502]; H4C4 (BioGRID) [PMID 30804502]; H4C5 (BioGRID) [PMID 30804502]; H4C6 (BioGRID) [PMID 30804502]; H4C8 (BioGRID) [PMID 30804502]; H4C9 (BioGRID) [PMID 30804502]; HDAC4 (BioGRID) [PMID 27684187]; HDAC6 (BioGRID) [PMID 35676659]; HEXIM1 (BioGRID) [PMID 29845934]; HEY1 (BioGRID) [PMID 27129302]; HLA-B (IntAct) [PMID 17353931]; HMGB1 (IntAct/BioGRID) [PMID 29721183]; HNF4A (BIND) [PMID 14988562]; HNRNPM (BioGRID) [PMID 22939629]; HNRNPU (IntAct/BioGRID) [PMID 22939629, 26496610]; HNRNPUL2 (BioGRID) [PMID 26344197]; HP1BP3 (BioGRID) [PMID 22939629]; HSPA8 (BioGRID) [PMID 32687490]; HUWE1 (BioGRID) [PMID 25147182]; ICAM1 (BioGRID) [PMID 23463506]; IGSF8 (BioGRID) [PMID 23463506].
RPS14 interacts with IKBKE (IntAct) [PMID 17353931]; IKBKG (IntAct) [PMID 14743216]; IKZF1 (BioGRID) [PMID 35583604]; IKZF3 (BioGRID) [PMID 35583604]; ILF3 (BioGRID) [PMID 22939629]; INS (BioGRID) [PMID 32457219]; IQGAP1 (BioGRID) [PMID 27684187]; ITFG1 (BioGRID) [PMID 25437307]; ITGA4 (BioGRID) [PMID 22623428]; JUN (IntAct) [PMID 25609649]; KBTBD4 (BioGRID) [PMID 33417871]; KIF14 (BioGRID) [PMID 31586073]; KIF20A (BioGRID) [PMID 31586073]; KIF23 (BioGRID) [PMID 31586073]; KRAS (BioGRID) [PMID 27684187]; KRI1 (IntAct/BioGRID) [PMID 28514442, 33961781]; KRR1 (IntAct/BioGRID) [PMID 28514442, 32296183, 33961781]; L1TD1 (IntAct) [PMID 25702638]; L3HYPDH (IntAct/BioGRID) [PMID 28514442, 33961781]; LARP1 (BioGRID) [PMID 22863883]; LARP4 (BioGRID) [PMID 35831314]; LARP7 (BioGRID) [PMID 29845934, 33961781]; LGALS9 (BioGRID) [PMID 31995728]; LIN28A (BioGRID) [PMID 33961781]; LOXL2 (BioGRID) [PMID 31409639].
RPS14 interacts with LRRK2 (IntAct) [PMID 24725412, 31046837]; LTV1 (IntAct/BioGRID) [PMID 28514442, 33961781]; LY86 (BioGRID) [PMID 33961781]; LYAR (IntAct) [PMID 17353931]; MAGEB2 (IntAct/BioGRID) [PMID 17353931, 33961781]; MAP1LC3A (IntAct) [PMID 20562859]; MAP1LC3B (IntAct/BioGRID) [PMID 20562859, 33545068]; MAP3K1 (IntAct) [PMID 14743216]; MAP4 (BioGRID) [PMID 35952650]; MAPK13 (IntAct) [PMID 19135240]; MAPT (IntAct) [PMID 26269332, 35063084]; MATN2 (BioGRID) [PMID 27684187]; MCC (IntAct) [PMID 17353931]; MCM2 (BioGRID) [PMID 25963833]; MCTS1 (BioGRID) [PMID 35831314]; MDM2 (BioGRID) [PMID 22391559, 22525275, 23246961, 27336364, 29057323]; MEN1 (BioGRID) [PMID 35850772]; MEPCE (BioGRID) [PMID 17643375, 29845934]; METAP2 (BioGRID) [PMID 35271311]; METTL14 (IntAct/BioGRID) [PMID 29507755]; METTL3 (IntAct/BioGRID) [PMID 29507755]; MEX3C (IntAct) [PMID 22863774]; MICALL2 (BioGRID) [PMID 36307841]; MRPL15 (BioGRID) [PMID 26344197]; MRPL3 (BioGRID) [PMID 26344197].
RPS14 interacts with MTX2 (BioGRID) [PMID 33961781]; MTX3 (BioGRID) [PMID 33961781]; MYBBP1A (IntAct/BioGRID) [PMID 22939629, 28514442, 33961781]; MYC (BioGRID) [PMID 29467282, 35013218, 36424410]; MYCN (BioGRID) [PMID 35013218]; MYH9 (BioGRID) [PMID 35831314]; MYO18A (BioGRID) [PMID 33961781]; NAT10 (IntAct/BioGRID) [PMID 28514442, 33961781]; NCAPH (BioGRID) [PMID 35271311]; NCBP1 (IntAct) [PMID 32960270]; NCBP2 (IntAct) [PMID 32960270]; NCBP3 (IntAct) [PMID 32960270]; NCL (BioGRID) [PMID 27049334]; NCSTN (BioGRID) [PMID 22939629]; NDN (BioGRID) [PMID 32529326]; NDUFS4 (BioGRID) [PMID 26344197]; NEDD8 (IntAct) [PMID 18274552]; NEIL1 (BioGRID) [PMID 33961781]; NEK4 (IntAct/BioGRID) [PMID 25798074]; NELFCD (BioGRID) [PMID 17353931]; NFKB1 (IntAct) [PMID 25609649]; NFKB2 (IntAct) [PMID 14743216]; NFX1 (BioGRID) [PMID 31059266]; NGDN (IntAct/BioGRID) [PMID 28514442, 33961781]; NKTR (IntAct/BioGRID) [PMID 28514442, 33961781].
RPS14 interacts with NLE1 (BioGRID) [PMID 37689310]; NOB1 (IntAct/BioGRID) [PMID 28514442, 33961781]; NOC2L (IntAct/BioGRID) [PMID 28514442, 33961781]; NOC4L (IntAct/BioGRID) [PMID 28514442, 33961781]; NOLC1 (BioGRID) [PMID 22939629]; NOM1 (IntAct) [PMID 21576267]; NOP14 (IntAct/BioGRID) [PMID 28514442]; NOP56 (IntAct/BioGRID) [PMID 26496610]; NOP58 (BioGRID) [PMID 22939629]; NOP9 (IntAct/BioGRID) [PMID 28514442]; NPM1 (IntAct/BioGRID) [PMID 26496610, 34079125, 35271311]; NR2C2 (BioGRID) [PMID 30463901]; NSA2 (IntAct/BioGRID) [PMID 28514442]; NUDCD2 (BioGRID) [PMID 32665550]; NVL (BioGRID) [PMID 33961781]; ODF2 (IntAct) [PMID 35709258]; P4HB (BioGRID) [PMID 35831314]; PAFAH1B1 (BioGRID) [PMID 37689310]; PAK4 (IntAct) [PMID 29100370]; PAN2 (BioGRID) [PMID 23398456]; PBK (BioGRID) [PMID 35831314]; PCBP1 (BioGRID) [PMID 27684187]; PCMTD1 (IntAct/BioGRID) [PMID 28514442, 33961781]; PCNA (IntAct) [PMID 26030842]; PDCD11 (IntAct/BioGRID) [PMID 28514442].
RPS14 interacts with PEX6 (IntAct/BioGRID) [PMID 21988832]; PHB1 (BioGRID) [PMID 27025967]; PIAS1 (BioGRID) [PMID 34537242]; PIH1D1 (BioGRID) [PMID 28515276]; PINK1 (BioGRID) [PMID 31300519]; PINX1 (IntAct) [PMID 17353931]; PIP4K2A (BioGRID) [PMID 35271311]; PLEKHA5 (BioGRID) [PMID 35952650]; POU2F1 (BioGRID) [PMID 27465491]; PPAN (IntAct/BioGRID) [PMID 28514442, 33961781]; PPP1CA (BioGRID) [PMID 29669786]; PPP1CC (BioGRID) [PMID 30344098]; PPP1R9B (BioGRID) [PMID 33961781]; PPP2R2B (IntAct) [PMID 19156129]; PRC1 (BioGRID) [PMID 31586073]; PRKAB2 (IntAct) [PMID 24625528]; PRKN (BioGRID) [PMID 24244333, 32929329, 35256949, 35509820]; PRKRA (BioGRID) [PMID 33961781]; PRMT1 (BioGRID) [PMID 35831314]; PRP4K (IntAct/BioGRID) [PMID 28514442, 33961781]; PRPF8 (BioGRID) [PMID 22939629, 28515276]; PSMC5 (BioGRID) [PMID 35831314]; PSMD10 (BioGRID) [PMID 35831314]; PSMD9 (IntAct/BioGRID) [PMID 25009770, 34077860]; PSPC1 (BioGRID) [PMID 35271311].
RPS14 interacts with PTBP3 (IntAct) [PMID 22575643]; PTTG1 (BioGRID) [PMID 35952650]; PUF60 (BioGRID) [PMID 35831314]; PUM3 (IntAct/BioGRID) [PMID 28514442, 33961781]; PURG (BioGRID) [PMID 33961781]; PYM1 (BioGRID) [PMID 22863883]; RAB4A (BioGRID) [PMID 37232246]; RABGAP1 (BioGRID) [PMID 35831314]; RABGGTB (BioGRID) [PMID 35831314]; RACK1 (IntAct/BioGRID) [PMID 25901680, 29143818, 35271311]; RAD21 (BioGRID) [PMID 22145905]; RANBP2 (BioGRID) [PMID 22939629]; RARA (BioGRID) [PMID 26496610, 34079125, 35271311]; RBBP6 (BioGRID/HPRD) [PMID 18851979]; RBBP7 (BioGRID) [PMID 37689310]; RBFOX2 (BioGRID) [PMID 34133714]; RBM19 (IntAct/BioGRID) [PMID 28514442, 33961781]; RBM28 (IntAct/BioGRID) [PMID 28514442, 33961781]; RBM39 (BioGRID) [PMID 22939629, 28302793, 35271311]; RBM42 (IntAct/BioGRID) [PMID 28514442, 35271311]; RBM45 (IntAct/BioGRID) [PMID 26979993]; RBM8A (BioGRID) [PMID 35271311]; RBMX2 (IntAct/BioGRID) [PMID 28514442]; RC3H1 (BioGRID) [PMID 26170170, 30209976]; RC3H2 (BioGRID) [PMID 30209976].
RPS14 interacts with RCHY1 (BioGRID) [PMID 34091597]; RECQL4 (BioGRID) [PMID 29229926]; RELA (IntAct) [PMID 14743216]; RELB (IntAct) [PMID 14743216]; REST (BioGRID) [PMID 27976729]; REXO4 (IntAct/BioGRID) [PMID 28514442, 33961781]; RIN3 (BioGRID) [PMID 32552912]; RIOK1 (BioGRID) [PMID 21081503]; RIPK2 (IntAct/BioGRID) [PMID 17353931]; RLIM (IntAct/BioGRID) [PMID 21988832]; RNF113A (BioGRID) [PMID 35819319]; RNF123 (BioGRID) [PMID 29676528]; RNF31 (BioGRID) [PMID 27545878]; RPF2 (IntAct/BioGRID) [PMID 28514442]; RPL10 (IntAct/BioGRID) [PMID 26344197, 26496610]; RPL10A (IntAct/BioGRID) [PMID 25901680, 26344197, 28514442, 29143818]; RPL10L (IntAct/BioGRID) [PMID 22939629, 25901680, 29143818]; RPL11 (IntAct/BioGRID) [PMID 22939629, 25901680, 26344197, 29143818]; RPL12 (IntAct/BioGRID) [PMID 26184334, 26344197]; RPL13 (IntAct/BioGRID) [PMID 25901680, 26344197, 29143818]; RPL13A (IntAct/BioGRID) [PMID 25901680, 26344197, 29143818]; RPL14 (IntAct/BioGRID) [PMID 25901680, 26344197, 29143818, 33961781]; RPL15 (IntAct/BioGRID) [PMID 22939629, 25901680, 26344197, 28514442, 29143818, 33961781]; RPL17 (IntAct/BioGRID) [PMID 25901680, 26344197, 29143818]; RPL18 (IntAct/BioGRID) [PMID 22939629, 25901680, 26344197, 29143818].
RPS14 interacts with RPL18A (IntAct/BioGRID) [PMID 22939629, 25901680, 26344197, 29143818]; RPL19 (IntAct/BioGRID) [PMID 22939629, 25901680, 26344197, 29143818, 33961781, 35271311]; RPL21 (IntAct/BioGRID) [PMID 25901680, 26344197, 29143818]; RPL22 (IntAct/BioGRID) [PMID 25901680, 26184334, 26344197, 29143818]; RPL23 (IntAct/BioGRID) [PMID 22939629, 25901680, 26344197, 29143818]; RPL23A (IntAct/BioGRID) [PMID 22939629, 25901680, 26344197, 29143818]; RPL23AP32 (BioGRID) [PMID 33961781]; RPL24 (IntAct/BioGRID) [PMID 25901680, 26344197, 29143818]; RPL26 (IntAct/BioGRID) [PMID 25901680, 26344197, 29143818]; RPL26L1 (IntAct/BioGRID) [PMID 28514442, 33961781]; RPL27 (IntAct/BioGRID) [PMID 25901680, 26344197, 29143818]; RPL27A (IntAct/BioGRID) [PMID 25901680, 26344197, 29143818]; RPL28 (IntAct/BioGRID) [PMID 25901680, 26344197, 29143818]; RPL29 (IntAct) [PMID 25901680, 29143818]; RPL3 (IntAct/BioGRID) [PMID 25901680, 26344197, 28514442, 29143818]; RPL30 (IntAct/BioGRID) [PMID 22939629, 25901680, 26344197, 29143818]; RPL31 (IntAct/BioGRID) [PMID 22939629, 25901680, 26344197, 29143818]; RPL32 (IntAct/BioGRID) [PMID 25901680, 28514442, 29143818, 33961781]; RPL34 (IntAct/BioGRID) [PMID 25901680, 26344197, 29143818]; RPL35 (IntAct/BioGRID) [PMID 25901680, 26344197, 29143818, 33961781]; RPL35A (IntAct/BioGRID) [PMID 25901680, 26344197, 29143818]; RPL36 (IntAct/BioGRID) [PMID 25901680, 26344197, 29143818]; RPL36A (IntAct) [PMID 25901680, 29143818]; RPL36AL (IntAct/BioGRID) [PMID 28514442, 33961781]; RPL37 (IntAct) [PMID 25901680, 29143818].
RPS14 interacts with RPL37A (IntAct/BioGRID) [PMID 22939629, 25901680, 26344197, 29143818, 33961781]; RPL38 (IntAct/BioGRID) [PMID 25901680, 26344197, 29143818]; RPL39 (IntAct) [PMID 25901680, 29143818]; RPL4 (IntAct/BioGRID) [PMID 22939629, 25901680, 26344197, 28514442, 29143818, 35271311]; RPL41 (IntAct) [PMID 25901680, 29143818]; RPL5 (IntAct/BioGRID) [PMID 22939629, 25901680, 26344197, 29143818, 35271311]; RPL6 (IntAct/BioGRID) [PMID 22939629, 25901680, 26344197, 29143818]; RPL7 (IntAct/BioGRID) [PMID 22939629, 25901680, 26344197, 29143818]; RPL7A (IntAct/BioGRID) [PMID 22939629, 25901680, 26344197, 29143818, 33961781]; RPL7L1 (BioGRID) [PMID 33961781]; RPL8 (IntAct/BioGRID) [PMID 25901680, 26344197, 29143818]; RPL9 (IntAct/BioGRID) [PMID 22939629, 25901680, 26344197, 29143818]; RPL9P7 (IntAct/BioGRID) [PMID 22939629, 25901680, 26344197, 29143818]; RPL9P8 (IntAct/BioGRID) [PMID 22939629, 25901680, 26344197, 29143818]; RPLP0 (BioGRID) [PMID 22939629, 26344197, 33961781]; RPLP0P6 (BioGRID) [PMID 22939629]; RPLP1 (BioGRID) [PMID 26344197]; RPLP2 (BioGRID) [PMID 22939629, 26344197]; RPS10 (IntAct/BioGRID) [PMID 22863883, 22939629, 25901680, 26344197, 29143818, 33961781 and 1 more]; RPS11 (IntAct/BioGRID) [PMID 20951136, 22939629, 25901680, 26344197, 29143818, 35271311]; RPS12 (IntAct/BioGRID) [PMID 20951136, 22863883, 26344197, 29143818, 35831314]; RPS13 (IntAct/BioGRID) [PMID 22863883, 22939629, 25901680, 26344197, 28514442, 29143818 and 1 more]; RPS15 (IntAct/BioGRID) [PMID 22939629, 25901680, 29143818, 33961781, 35831314]; RPS15A (IntAct/BioGRID) [PMID 22863883, 22939629, 25901680, 26344197, 29143818, 35831314]; RPS16 (IntAct/BioGRID) [PMID 20951136, 22863883, 22939629, 25901680, 26344197, 29143818 and 1 more].
RPS14 interacts with RPS17 (IntAct/BioGRID) [PMID 20951136, 25901680, 29143818, 35831314]; RPS18 (IntAct/BioGRID) [PMID 22863883, 25901680, 26184334, 26344197, 29143818]; RPS19 (IntAct/BioGRID) [PMID 20951136, 22863883, 22939629, 25901680, 26344197, 29143818 and 2 more]; RPS2 (IntAct/BioGRID) [PMID 22863883, 22939629, 25901680, 26344197, 29143818, 33961781 and 1 more]; RPS20 (IntAct/BioGRID) [PMID 20951136, 22863883, 25901680, 26344197, 29143818, 35831314]; RPS21 (IntAct/BioGRID) [PMID 20951136, 25901680, 29143818, 35831314]; RPS23 (IntAct/BioGRID) [PMID 22863883, 22939629, 25901680, 26344197, 29143818, 35831314]; RPS24 (IntAct/BioGRID) [PMID 22863883, 22939629, 25901680, 29143818]; RPS25 (IntAct/BioGRID) [PMID 20951136, 22863883, 22939629, 25901680, 26344197, 29143818 and 1 more]; RPS26 (IntAct/BioGRID) [PMID 20951136, 22863883, 22939629, 25901680, 26344197, 29143818]; RPS27 (IntAct/BioGRID) [PMID 22863883, 25901680, 26344197, 29143818, 35831314]; RPS27A (IntAct/BioGRID) [PMID 25901680, 26344197, 29143818]; RPS28 (IntAct/BioGRID) [PMID 20951136, 22863883, 25901680, 29143818, 35831314]; RPS29 (IntAct/BioGRID) [PMID 20951136, 22863883, 22939629, 25901680, 29143818]; RPS3 (IntAct/BioGRID) [PMID 22863883, 22939629, 25901680, 26344197, 29143818, 33961781 and 1 more]; RPS3A (IntAct/BioGRID) [PMID 22863883, 22939629, 25901680, 26344197, 28514442, 29143818 and 3 more]; RPS4X (IntAct/BioGRID) [PMID 6188845, 22863883, 22939629, 25901680, 26344197, 29143818]; RPS5 (IntAct/BioGRID) [PMID 22863883, 22939629, 25901680, 26344197, 29143818, 30021884 and 1 more]; RPS6 (IntAct/BioGRID) [PMID 22863883, 22939629, 25901680, 26344197, 29143818, 29568061 and 1 more]; RPS6KB2 (BioGRID) [PMID 25324306]; RPS7 (IntAct/BioGRID) [PMID 22863883, 22939629, 25901680, 26344197, 29143818, 35831314]; RPS8 (IntAct/BioGRID) [PMID 22863883, 22939629, 25901680, 26344197, 29143818, 33961781]; RPS9 (IntAct/BioGRID) [PMID 22863883, 22939629, 25901680, 26344197, 29143818, 35831314]; RPSA (IntAct/BioGRID) [PMID 22939629, 25901680, 26344197, 29143818, 35831314]; RPSA2 (BioGRID) [PMID 33961781].
RPS14 interacts with RRP12 (IntAct/BioGRID) [PMID 28514442, 33961781]; RRP1B (IntAct) [PMID 20926688]; RRP8 (IntAct/BioGRID) [PMID 28514442]; RRS1 (IntAct/BioGRID) [PMID 28514442, 33961781]; RSL1D1 (BioGRID) [PMID 33961781]; RUFY1 (BioGRID) [PMID 36282215]; SAR1B (BioGRID) [PMID 35844135]; SDAD1 (IntAct/BioGRID) [PMID 28514442, 33961781]; SEC61A1 (BioGRID) [PMID 26344197]; SEC61B (BioGRID) [PMID 35271311]; SENP8 (BioGRID) [PMID 23246961]; SERBP1 (BioGRID) [PMID 22863883]; SIRT7 (BioGRID) [PMID 22586326]; SLFN11 (BioGRID) [PMID 33536335]; SMAD2 (BIND/IntAct/BioGRID/HPRD) [PMID 15231748]; SMU1 (BioGRID) [PMID 37689310]; SMURF1 (BioGRID) [PMID 23184937]; SMYD2 (IntAct) [PMID 17353931]; SNAI1 (BioGRID) [PMID 29331416]; SNIP1 (BioGRID) [PMID 30404004]; SNRNP70 (BioGRID) [PMID 29802200]; SNU13 (BioGRID) [PMID 22939629]; SNW1 (IntAct) [PMID 20467437]; SOX2 (BioGRID) [PMID 21280222]; SPAG9 (BioGRID) [PMID 35831314].
RPS14 interacts with SPDL1 (BioGRID) [PMID 30258100]; SPECC1L (BioGRID) [PMID 33961781]; SPOCK2 (BioGRID) [PMID 33961781]; SPOP (BioGRID) [PMID 32905556]; SPRTN (BioGRID) [PMID 33567341]; SPTY2D1 (IntAct/BioGRID) [PMID 28514442, 33961781]; SRP19 (BioGRID) [PMID 35271311]; SRP68 (BioGRID) [PMID 35271311]; SRP72 (BioGRID) [PMID 35271311]; SRPK1 (IntAct/BioGRID) [PMID 28514442, 33961781]; SRSF6 (BioGRID) [PMID 33961781]; STAU1 (IntAct/BioGRID) [PMID 28514442, 33961781]; TAF1C (IntAct/BioGRID) [PMID 28514442, 33961781]; TAF1D (IntAct/BioGRID) [PMID 28514442, 33961781]; TAF9 (IntAct/BioGRID/HPRD) [PMID 16189514, 16713569, 23246961, 25416956, 28514442, 33961781]; TARDBP (BioGRID) [PMID 20020773]; TFCP2 (BioGRID) [PMID 31501420]; THAP12 (IntAct/BioGRID) [PMID 28514442, 33961781]; TLE2 (BioGRID) [PMID 37689310]; TMEM33 (IntAct/BioGRID) [PMID 21988832]; TNFRSF1B (IntAct) [PMID 14743216]; TNIK (IntAct) [PMID 17353931]; TNIP2 (BioGRID) [PMID 27609421]; TOP1 (BioGRID) [PMID 22939629]; TOP2A (BioGRID) [PMID 35271311].
RPS14 interacts with TP53 (BioGRID) [PMID 23443559]; TP73 (BioGRID) [PMID 25301064]; TRIM23 (BioGRID) [PMID 35844135]; TRIM25 (BioGRID) [PMID 29117863]; TRIM28 (BioGRID) [PMID 29955894]; TRIM31 (BioGRID) [PMID 34650049]; TRIM37 (BioGRID) [PMID 33194618]; TRIM67 (BioGRID) [PMID 36215168]; TRIP4 (BioGRID) [PMID 27684187]; TRIP6 (IntAct/BioGRID) [PMID 17353931]; TSC22D1 (IntAct) [PMID 17353931]; TSNAX (BioGRID) [PMID 35831314]; TSR1 (IntAct/BioGRID) [PMID 22863883, 28514442, 33961781, 35271311]; TTF1 (IntAct/BioGRID) [PMID 28514442, 33961781]; TUBA4A (BioGRID) [PMID 35952650]; TUBG1 (BioGRID) [PMID 23443559]; TUBGCP3 (BioGRID) [PMID 23443559]; U2AF1 (BioGRID) [PMID 22939629]; UBA52 (IntAct/BioGRID) [PMID 25901680, 26344197, 29143818]; UBB (BioGRID) [PMID 26344197]; UBC (BioGRID) [PMID 26344197]; UBE2M (BioGRID) [PMID 28581483]; UBE2O (BioGRID) [PMID 36273042]; UBL4A (BioGRID) [PMID 23246001]; UFL1 (BioGRID) [PMID 32807901].
RPS14 interacts with URB1 (BioGRID) [PMID 33961781]; USP14 (BioGRID) [PMID 30425250]; VCAM1 (IntAct/BioGRID) [PMID 19738201, 22623428]; VHL (BioGRID) [PMID 21942715]; VIRMA (BioGRID) [PMID 29507755]; VRK1 (BioGRID) [PMID 28927264]; VRK3 (BioGRID) [PMID 28927264]; WDR5 (BioGRID) [PMID 33022573]; WDR77 (BioGRID) [PMID 28977470]; WSB2 (BioGRID) [PMID 37689310]; WWP2 (BioGRID) [PMID 31048545]; XPO1 (BioGRID) [PMID 26673895]; YAP1 (BioGRID) [PMID 27684187, 31501420]; YTHDC2 (IntAct/BioGRID) [PMID 28514442, 33961781]; YWHAE (IntAct) [PMID 26184334]; YWHAH (BioGRID) [PMID 35831314]; ZBTB1 (BioGRID) [PMID 24657165]; ZBTB24 (IntAct/BioGRID) [PMID 28514442, 33961781]; ZBTB7A (BioGRID) [PMID 26446488]; ZC3H18 (IntAct/BioGRID) [PMID 29298432]; ZDHHC5 (IntAct) [PMID 31402609]; ZEB1 (BioGRID) [PMID 34462429]; ZNF121 (IntAct/BioGRID) [PMID 28514442, 33961781]; ZNF346 (BioGRID) [PMID 33961781]; ZNF430 (IntAct/BioGRID) [PMID 28514442, 33961781].
RPS14 interacts with ZNF574 (IntAct/BioGRID) [PMID 28514442]; ZRANB1 (BioGRID) [PMID 35944360].
RPS14 is in a complex with ACTA2 (CORUM) [PMID 12777385]; ACTG2 (CORUM) [PMID 12777385]; BRIX1 (CORUM) [PMID 12777385]; DDX21 (CORUM) [PMID 12777385]; DHX9 (CORUM) [PMID 12777385]; EBNA1BP2 (CORUM) [PMID 12777385]; EEF1A1 (CORUM) [PMID 12777385]; EEF2 (CORUM) [PMID 12777385]; FAU (IntAct/CORUM) [PMID 14681386, 14681455, 15883184, 25901680, 30075139]; FBL (CORUM) [PMID 12777385]; GNL3 (CORUM) [PMID 12777385]; H1-10 (CORUM) [PMID 12777385]; H1-3 (CORUM) [PMID 12777385]; H2BC14 (CORUM) [PMID 12777385]; HNRNPA1 (CORUM) [PMID 12777385]; HNRNPM (CORUM) [PMID 12777385]; HNRNPU (CORUM) [PMID 12777385]; IGF2BP1 (CORUM) [PMID 12777385]; ILF2 (CORUM) [PMID 12777385]; ILF3 (CORUM) [PMID 12777385]; LUC7L2 (CORUM) [PMID 12777385]; LYAR (CORUM) [PMID 12777385]; MYBBP1A (CORUM) [PMID 12777385]; NAP1L1 (CORUM) [PMID 12777385]; NCL (CORUM) [PMID 12777385].
RPS14 is in a complex with NOLC1 (CORUM) [PMID 12777385]; NOP56 (CORUM) [PMID 12777385]; NOP58 (CORUM) [PMID 12777385]; NPM1 (CORUM) [PMID 12777385]; PWP1 (CORUM) [PMID 12777385]; RACK1 (IntAct) [PMID 14681455, 25901680, 30075139]; RBM28 (CORUM) [PMID 12777385]; RNA18S5 (IntAct) [PMID 14681455, 25901680, 30075139]; RPL10 (CORUM) [PMID 12777385, 14681386]; RPL10A (CORUM) [PMID 12777385, 14681386]; RPL11 (CORUM) [PMID 12777385, 14681386]; RPL12 (CORUM) [PMID 12777385, 14681386]; RPL13 (CORUM) [PMID 12777385, 14681386]; RPL13A (CORUM) [PMID 12777385, 14681386]; RPL14 (CORUM) [PMID 12777385, 14681386]; RPL15 (CORUM) [PMID 12777385, 14681386]; RPL17 (CORUM) [PMID 12777385, 14681386]; RPL18 (CORUM) [PMID 12777385, 14681386]; RPL18A (CORUM) [PMID 12777385, 14681386]; RPL19 (CORUM) [PMID 12777385, 14681386]; RPL21 (CORUM) [PMID 12777385, 14681386]; RPL22 (CORUM) [PMID 12777385, 14681386]; RPL23 (CORUM) [PMID 12777385, 14681386]; RPL23A (CORUM) [PMID 12777385, 14681386]; RPL24 (CORUM) [PMID 12777385, 14681386].
RPS14 is in a complex with RPL26 (CORUM) [PMID 12777385, 14681386]; RPL27 (CORUM) [PMID 12777385, 14681386]; RPL27A (CORUM) [PMID 12777385, 14681386]; RPL28 (CORUM) [PMID 12777385, 14681386]; RPL29 (CORUM) [PMID 12777385, 14681386]; RPL3 (CORUM) [PMID 12777385, 14681386]; RPL30 (CORUM) [PMID 12777385, 14681386]; RPL31 (CORUM) [PMID 12777385, 14681386]; RPL32 (CORUM) [PMID 12777385, 14681386]; RPL34 (CORUM) [PMID 14681386]; RPL35 (CORUM) [PMID 12777385, 14681386]; RPL35A (CORUM) [PMID 12777385, 14681386]; RPL36 (CORUM) [PMID 12777385, 14681386]; RPL36A (CORUM) [PMID 12777385, 14681386]; RPL37 (CORUM) [PMID 14681386]; RPL37A (CORUM) [PMID 12777385, 14681386]; RPL38 (CORUM) [PMID 14681386]; RPL39 (CORUM) [PMID 12777385, 14681386]; RPL4 (CORUM) [PMID 12777385, 14681386]; RPL41 (CORUM) [PMID 14681386]; RPL5 (CORUM) [PMID 12777385, 14681386]; RPL6 (CORUM) [PMID 12777385, 14681386]; RPL7 (CORUM) [PMID 12777385, 14681386]; RPL7A (CORUM) [PMID 12777385, 14681386]; RPL8 (CORUM) [PMID 12777385, 14681386].
RPS14 is in a complex with RPL9 (CORUM) [PMID 12777385, 14681386]; RPL9P7 (CORUM) [PMID 12777385, 14681386]; RPL9P8 (CORUM) [PMID 12777385, 14681386]; RPLP0 (CORUM) [PMID 12777385, 14681386]; RPLP1 (CORUM) [PMID 12777385, 14681386]; RPLP2 (CORUM) [PMID 12777385, 14681386]; RPS10 (IntAct/CORUM) [PMID 14681386, 14681455, 15883184, 25901680, 30075139]; RPS11 (IntAct/CORUM) [PMID 12777385, 14681386, 14681455, 15883184, 25901680, 30075139]; RPS12 (IntAct/CORUM) [PMID 12777385, 14681386, 14681455, 15883184, 25901680, 30075139]; RPS13 (IntAct/CORUM) [PMID 12777385, 14681386, 14681455, 15883184, 25901680, 30075139]; RPS15 (IntAct/CORUM) [PMID 12777385, 14681386, 14681455, 15883184, 25901680, 30075139]; RPS15A (IntAct/CORUM) [PMID 12777385, 14681386, 14681455, 15883184, 25901680, 30075139]; RPS16 (IntAct/CORUM) [PMID 12777385, 14681386, 14681455, 15883184, 25901680, 30075139]; RPS17 (IntAct/CORUM) [PMID 12777385, 14681386, 14681455, 15883184, 25901680, 30075139]; RPS18 (IntAct/CORUM) [PMID 12777385, 14681386, 14681455, 15883184, 25901680, 30075139]; RPS19 (IntAct/CORUM) [PMID 14681386, 14681455, 15883184, 25901680, 30075139]; RPS2 (IntAct/CORUM) [PMID 12777385, 14681386, 14681455, 15883184, 25901680, 30075139]; RPS20 (IntAct/CORUM) [PMID 14681386, 14681455, 15883184, 25901680, 30075139]; RPS21 (IntAct/CORUM) [PMID 14681386, 14681455, 15883184, 25901680, 30075139]; RPS23 (IntAct/CORUM) [PMID 12777385, 14681386, 14681455, 15883184, 25901680, 30075139]; RPS24 (IntAct/CORUM) [PMID 12777385, 14681386, 14681455, 15883184, 25901680, 30075139]; RPS25 (IntAct/CORUM) [PMID 14681386, 14681455, 15883184, 25901680, 30075139]; RPS26 (IntAct/CORUM) [PMID 14681386, 14681455, 15883184, 25901680, 30075139]; RPS27 (CORUM) [PMID 14681386]; RPS27A (IntAct/CORUM) [PMID 14681386, 14681455, 15883184, 25901680, 30075139].
RPS14 is in a complex with RPS28 (IntAct/CORUM) [PMID 14681386, 14681455, 15883184, 25901680, 30075139]; RPS29 (IntAct/CORUM) [PMID 12777385, 14681386, 14681455, 15883184, 25901680, 30075139]; RPS3 (IntAct/CORUM) [PMID 14681386, 14681455, 15883184, 25901680, 30075139]; RPS3A (IntAct/CORUM) [PMID 12777385, 14681386, 14681455, 15883184, 25901680, 30075139]; RPS4X (CORUM) [PMID 14681386, 15883184]; RPS4Y1 (CORUM) [PMID 14681386]; RPS5 (IntAct/CORUM) [PMID 14681386, 14681455, 15883184, 25901680, 30075139]; RPS6 (IntAct/CORUM) [PMID 12777385, 14681386, 14681455, 15883184, 25901680, 30075139]; RPS7 (IntAct/CORUM) [PMID 12777385, 14681386, 14681455, 15883184, 25901680, 30075139]; RPS8 (IntAct/CORUM) [PMID 12777385, 14681386, 14681455, 15883184, 25901680, 30075139]; RPS9 (IntAct/CORUM) [PMID 12777385, 14681386, 14681455, 15883184, 25901680, 30075139]; RPSA (IntAct/CORUM) [PMID 14681386, 14681455, 15883184, 25901680, 30075139]; RSL1D1 (CORUM) [PMID 12777385]; SCYL2 (CORUM) [PMID 12777385]; SLC25A5 (CORUM) [PMID 12777385]; SNU13 (CORUM) [PMID 12777385]; SRP14 (CORUM) [PMID 12777385]; SRPK1 (CORUM) [PMID 12777385]; TCOF1 (CORUM) [PMID 12777385]; TOP1 (CORUM) [PMID 12777385]; TUBA1A (CORUM) [PMID 12777385]; TUBB1 (CORUM) [PMID 12777385]; TUFM (CORUM) [PMID 12777385]; U2AF1 (CORUM) [PMID 12777385]; U2AF2 (CORUM) [PMID 12777385].
RPS14 is in a complex with UBA52 (CORUM) [PMID 14681386]; YBX1 (CORUM) [PMID 12777385].